Compound: X-376
Species: Homo sapiens
Database: Probes & Drugs

Targets (6):
- AAK1 (AP2 associated kinase 1): biochemical pActivity 4.65
- ALK (ALK receptor tyrosine kinase): inhibitor; biochemical pActivity 9.4
- MAP3K1 (mitogen-activated protein kinase kinase kinase 1): biochemical pActivity 5.66
- MAP4K2 (mitogen-activated protein kinase kinase kinase kinase 2): biochemical pActivity 6.91
- MAP4K5 (mitogen-activated protein kinase kinase kinase kinase 5): biochemical pActivity 4.68
- MET (MET proto-oncogene, receptor tyrosine kinase): inhibitor; biochemical pActivity 9.13
